microRNA set: canonical Wnt signaling pathway involved in regulation of cell proliferation
Species: Homo sapiens
Database: miEAA, miRPathDB GO Biological process mature

microRNAs (1):
hsa-miR-221-3p
